Set: SLC5A8
Species: Homo sapiens
Database: Harmonizome dataset Pathway Commons Protein-Protein Interactions
Description: solute carrier family 5 (sodium/monocarboxylate cotransporter), member 8. SLC5A8 has been shown to transport iodide by a passive mechanism (Rodriguez et al., 2002 [PubMed 12107270]) and monocarboxylates and short-chain fatty acids by a sodium-coupled mechanism (Gopal et al., 2004 [PubMed 15322102]). In kidney, SLC5A8 functions as a high-affinity sodium-coupled lactate transporter involved in reabsorption of lactate and maintenance of blood lactate levels (Thangaraju et al., 2006 [PubMed 16873376]).[supplied by OMIM, Dec 2008] (NCBI Entrez Gene Database, 160728)
Link: http://www.ncbi.nlm.nih.gov/gene/160728
Set type: interacting protein
Association: protein-protein associations from low-throughput or high-throughput protein-protein interaction data
Measurement: association by data aggregation

Genes (13):
- GRIN2B (glutamate ionotropic receptor NMDA type subunit 2B)
- CAMK2B (calcium/calmodulin dependent protein kinase II beta)
- GRIN1 (glutamate ionotropic receptor NMDA type subunit 1)
- GRIN2A (glutamate ionotropic receptor NMDA type subunit 2A)
- CAMK2D (calcium/calmodulin dependent protein kinase II delta)
- GRIN2C (glutamate ionotropic receptor NMDA type subunit 2C)
- DLG4 (discs large MAGUK scaffold protein 4)
- CAMK2A (calcium/calmodulin dependent protein kinase II alpha)
- CAMK2G (calcium/calmodulin dependent protein kinase II gamma)
- NEFL (neurofilament light chain)
- ACTN2 (actinin alpha 2)
- AKAP9 (A-kinase anchoring protein 9)
- GRIN2D (glutamate ionotropic receptor NMDA type subunit 2D)
